# NIH-12848

Organism: Homo sapiens
Source: Probes & Drugs

Targets (12):
- CYP2D6 (cytochrome P450 family 2 subfamily D member 6 (gene/pseudogene)): biochemical pActivity 4.6
- CYP1A2 (cytochrome P450 family 1 subfamily A member 2): biochemical pActivity 5.7
- TSHR (thyroid stimulating hormone receptor): biochemical pActivity 6.8
- KMT2A (lysine methyltransferase 2A): biochemical pActivity 4.95
- PIP4K2C (phosphatidylinositol-5-phosphate 4-kinase type 2 gamma): biochemical pActivity 5.85
- CYP3A4 (cytochrome P450 family 3 subfamily A member 4): biochemical pActivity 5.4
- WDR48 (WD repeat domain 48): biochemical pActivity 5.1
- CYP2C19 (cytochrome P450 family 2 subfamily C member 19): biochemical pActivity 5.1
- ALDH1A1 (aldehyde dehydrogenase 1 family member A1): biochemical pActivity 4.4
- USP1 (ubiquitin specific peptidase 1): biochemical pActivity 5.1
- MEN1 (menin 1): biochemical pActivity 4.95
- LMNA (lamin A/C): biochemical pActivity 4.6
